Gene list: PDZK1
Species: Homo sapiens
Database: Enrichr library BioPlex 2017
Set type: proteins that physically interact with the named protein or belong to its complex
Resource: http://bioplex.hms.harvard.edu/

Genes (29):
- KLHL17 (kelch like family member 17)
- FRYL (FRY like transcription coactivator)
- ZBTB5 (zinc finger and BTB domain containing 5)
- KCTD5 (potassium channel tetramerization domain containing 5)
- KCTD3 (potassium channel tetramerization domain containing 3)
- USP3 (ubiquitin specific peptidase 3)
- SHKBP1 (SH3KBP1 binding protein 1)
- COLEC12 (collectin subfamily member 12)
- SLC4A7 (solute carrier family 4 member 7)
- SLC5A6 (solute carrier family 5 member 6)
- DECR2 (2,4-dienoyl-CoA reductase 2)
- CSNK2A2 (casein kinase 2 alpha 2)
- CDK5RAP1 (CDK5RAP1 mitochondrial tRNA methylthiotransferase)
- BCR (BCR activator of RhoGEF and GTPase)
- KCTD2 (potassium channel tetramerization domain containing 2)
- ABCC4 (ATP binding cassette subfamily C member 4 (PEL blood group))
- SLC1A3 (solute carrier family 1 member 3)
- ARHGAP17 (Rho GTPase activating protein 17)
- ECI2 (enoyl-CoA delta isomerase 2)
- SLC19A3 (solute carrier family 19 member 3)
- KCTD17 (potassium channel tetramerization domain containing 17)
- SH2D5 (SH2 domain containing 5)
- SLC6A6 (solute carrier family 6 member 6)
- OTULIN (OTU deubiquitinase with linear linkage specificity)
- ZBED1 (zinc finger BED-type containing 1)
- SLC22A5 (solute carrier family 22 member 5)
- KLHL24 (kelch like family member 24)
- ASNSD1 (asparagine synthetase domain containing 1)
- SCARB1 (scavenger receptor class B member 1)
